positive regulation of mRNA polyadenylation (GO:1900365)
Mus musculus, miEAA, GO Annotations indirect mature

microRNAs (24):
mmu-miR-363-3p mmu-miR-25-3p mmu-miR-17-5p mmu-miR-5114 mmu-miR-223-3p mmu-miR-466l-3p mmu-miR-92a-3p mmu-miR-92b-3p mmu-miR-495-3p mmu-miR-679-3p mmu-miR-1192 mmu-miR-3473a mmu-miR-367-3p mmu-miR-1a-3p mmu-miR-136-5p mmu-miR-206-3p mmu-miR-1931 mmu-miR-32-5p mmu-miR-129-5p mmu-miR-1964-5p mmu-miR-694 mmu-miR-882 mmu-miR-185-5p mmu-miR-190a-5p
